# FOXO3

Organism: Homo sapiens
Source: Harmonizome dataset ChEA Transcription Factor Targets
Set type: transcription factor
Association: target gene-transcription factor associations from low-throughput or high-throughput transcription factor functional studies
Measurement: association by data aggregation

forkhead box O3. This gene belongs to the forkhead family of transcription factors which are characterized by a distinct forkhead domain. This gene likely functions as a trigger for apoptosis through expression of genes necessary for cell death. Translocation of this gene with the MLL gene is associated with secondary acute leukemia. Alternatively spliced transcript variants encoding the same protein have been observed. [provided by RefSeq, Jul 2008] (NCBI Entrez Gene Database, 2309)

Genes (2489):
OAS2, IL10, TCAIM, CTR9, CDC42SE2, MINDY3, THAP6, PSMB1, ATP5MC3, CCNC, STON1-GTF2A1L, HACD2, POLR3B, MPV17, GPRC5D, EIF3M, UBASH3B, PHKA1, ABLIM1, SEC31A, ITGB8, INTS10, FOXP4, DDI2, SUDS3,
PTGS2, CCNG1, FKBP3, SPN, NCOR2, TGS1, MRPL21, MTIF2, CIAO2B, FLVCR1, CSNK2A1, MIR29B1, DHX30, NUP188, XTBD1, TBC1D17, KRT1, EXOSC6, METTL8, C12orf57, ZNF703, ZC3H3, NDUFS7, TMF1, ANKRD6,
RBM43, SOS1, SIAH2, ARF6, P2RX4, AHNAK, ETV6, D2HGDH, USP25, EPHB1, TPD52, RERE, RPL9, TOX4, DSN1, NAT8, SDF2, BRK1, XYLT1, RPL6, LIN9, GATA6, CPNE6, TMEM242, FNIP2,
RABGGTB, MAP3K3, SELENOP, ARMC6, TFG, LMCD1, RNF4, MRPS5, CNOT3, B3GNT2, CARF, ZC3H13, MTRES1, LDB1, NFRKB, STX17, TRAPPC4, BAIAP3, TIMM22, ATRIP, CSRNP2, LOC221122, RPL35A, CHIC2, MON1B,
VAMP1, EFCAB7, TMEM165, POMK, DNASE1, GP9, HNRNPA3, EPS8L2, GON7, YIPF3, VRK1, PRR5, LYAR, STXBP3, POLR3K, CAND1, CLCA4, FAM219A, NDUFA9, SUSD1, MIR1293, GRHPR, CYTH2, CHPF2, OMA1,
DDX39B, CAVIN2, ZBP1, TRIR, TMEM59, TIMM10, FRYL, PDE8A, LRRC40, CCN5, C18orf54, RSF1, LYSMD3, RPS2, ITGA2, TASP1, AIRIM, SMNDC1, COG1, KIAA0040, SNHG6, SNHG12, LRP6, TIMM8B, PTPRA,
JAG1, TMEM11, MARVELD3, CC2D1B, DDX59, ERC1, AP5Z1, NCK1, GNAI3, CDK16, XPOT, NDFIP1, ACO1, YAE1, PSMA2, ZNF213, NSUN3, SACK1F, POMT2, CDH3, VPS54, VPS25, WDR45B, HBP1, ADISSP,
DTX3L, KIAA1671, PALM2AKAP2, NDE1, USP1, ELOVL3, AXIN2, CTNND1, SS18, MFN2, MRTO4, LAMP1, CLOCK, NDUFB6, QRICH1, DGLUCY, HDAC7, SNORA78, MVB12B, ITIH3, ZC3H4, HJURP, FBXO42, SURF6, ZNF180,
MIS18A, MTDH, FBXO11, TMEM220, GIPC1, PPIL4, KLHL9, TTL, TIMM29, NCOA5, OIT3, BBIP1, MTRR, NSF, ATP5ME, SP3, INPPL1, WASL, TRA2B, PIK3IP1, MIR556, PPIE, PNPLA8, VPS16, POLR3D,
SHARPIN, DAP, PTGR2, SCFD1, MMP15, MCM4, TBL1XR1, ECHS1, ARID3B, NSMCE4A, PITX2, SMARCA4, TMEM200A, TAF1D, AVL9, CCDC117, SPMAP2L, DDX49, MAP1LC3B2, P2RY2, WARS2, NRF1, TMEM156, PSME3, MTMR12,
TRIP13, LRR1, HMBOX1, CIAO3, ZNF784, EXD1, SPINDOC, RAB43, PLXDC2, GPATCH3, MYMK, MAGOH, INO80, CEPT1, SLF2, RWDD3, CXXC1, TOR3A, C5orf34, ZNF546, ZBED5, MAP4K3, ZMYM4, ZNF563, HDLBP,
RAB1B, STK36, NAA38, ZBTB45, TPD52L1, ANXA2, RBM6, MIMS1, ARHGAP10, SIRT6, MPLKIP, OPA3, ZFP14, LARS2, PPIG, MARF1, C3orf70, CKS2, BDH1, TANK, IST1, GRWD1, GSAP, ZNF638, NIPSNAP3B,
KBTBD2, KHK, MRPS35, PRKCE, GOLGA1, RABL2A, PRDM11, TMTC4, COQ10B, DTX4, EFTUD2, DNAJA4, IP6K1, THOC1, ODR4, ABCA1, SPINT1, ISX, ARK2N, CSNK2A2, RBM33, RPS27L, TNFSF18, SERINC1, RASSF6,
VCL, TMEM127, NDUFAF6, GTF3C2, VDAC2, GNG5, LCLAT1, DDX17, RTL8B, MAP7, CYCS, SH3YL1, SERAC1, MIR139, FASTKD3, KIAA0232, RASGRP1, APIP, IGHMBP2, SLC25A45, MATCAP2, BZW2, SNORA70E, HSF2BP, DMXL1,
FLII, GTF3A, INIP, PEF1, STXBP6, HYOU1, USP36, PARP11, DOCK5, LEPROTL1, CAMK2D, VAC14, PWP2, LRRC57, CAPZA2, NUSAP1, TIAL1, BAD, SLC1A1, DERA, WARS1, HNRNPC, FAM3A, SLC50A1, HDHD5,
LINC01588, KLHL40, DDX11, MRPS30, NUP35, PRELID3B, SUPT3H, ELAPOR2, ZCRB1, RPS6, TSEN2, VEGFA, ZNF770, ATG12, UBN1, FAM3D, MAN2C1, DCAF10, LBH, COMMD2, ASNSD1, KAT8, PGAP6, FMC1, PRLR,
C1orf74, TRMO, RMND5A, CUTC, OXLD1, DEFA6, PHF7, TRAPPC6B, VMP1, ZNF518A, ULK2, SLC20A2, SYNJ2BP, COG8, MAP3K21, NUP133, RPL37, USP47, MTF2, MRPL20, NOP53, H4C14, PYROXD2, STK39, ITGB1BP1,
IL10RB, PGK1, NIN, GARS1, ZNF622, ZSCAN22, RAD54B, PHYHD1, CENPK, NLK, TYMS, SIAH1, SPINK4, MKS1, ZNF780A, BBS10, THUMPD3, ST3GAL6, GPR6, POLR2G, ETFRF1, FGF3, PRMT3, SWAP70, ACOT7,
TPRG1L, TM4SF1, RB1CC1, ZFP36L2, MEIS1, UBXN2B, GSTO2, ASPH, NIP7, BCKDHA, CLUH, LZTR1, ARMC10, KLC1, KGD4, HARS2, PPP2R3A, EIF2AK1, FYTTD1, SARAF, TBC1D16, CRIM1, MYCBP, ZFR2, UACA,
HMGN2, COMMD4, TACC1, MOB1A, PHYHIP, SLC8A3, TOP3A, NSMCE2, CNRIP1, C16orf90, MEGF8, STK38L, ATG10, FARSA, TOMM70, PARS2, TPX2, MOGS, GPAM, DDHD2, CBX7, DDX46, TSPAN4, THUMPD2, ITPA,
AFF4, LPCAT3, NOP58, DPYSL3, SCPEP1, MIER2, PTPRR, PEX39, EIF2B4, PCTP, RNF25, CENPF, ZUP1, PDLIM5, FDXACB1, KLF7, PCYT1A, DUSP16, HNRNPF, TACC3, METTL1, MTX1, EFNA1, SETD3, HOMER3,
C11orf58, FLJ45079, ITM2B, ARCN1, KATNIP, HAPSTR1, MYL6, POP4, POLD3, RHBDD3, AP3D1, MBLAC2, TSN, DUSP11, USP15, DENND10, MRPS6, CHDH, ESPL1, SNORD55, PIK3R1, PABIR1, EEF1B2, YME1L1, CEP15,
FAM151B, ZMYM1, POGK, PTPN11, HNRNPA2B1, LZIC, DPYSL2, STARD13, USB1, NPRL3, YPEL5, NELFA, AP5M1, ARGLU1, ZNF169, POLE4, SYF2, WDR19, DDX6, THRAP3, MBTPS1, S100P, ARC, TLCD5, CHAC1,
RNH1, ARRDC2, ZNF443, NOP56, SLC35B1, ARL5B, SLC38A6, TRIM65, TMEM143, RAC2, ATP13A3, SH3BP4, CRY1, NBAS, TNIP2, COG5, RABL3, CDK13, BCL2L11, APBB1, YWHAH, WASHC5, PTS, ABCE1, ZFC3H1,
CEP250, S100PBP, PRPSAP1, CDCA7, NUTF2, AKAP8, SLC25A1, SKA3, S1PR1, TUFM, PPWD1, ZNF511, DYM, OGFR, DMAC2L, GPR107, SNRNP70, AASDH, SLC39A13, H1-0, PLCG2, XPO4, RPL26, TMED1, COG4,
CCDC124, PTAR1, LRRC2, PPIL2, UBE4A, CEP120, EIF3H, WASHC4, HAUS2, UBE2R2, HLA-DPB2, ANKFY1, DIS3L2, EXT1, ATP6V1D, MEPE, TES, RIPPLY3, TTC39C, MZT1, TRMT1L, SLC4A1AP, KLHDC2, STX12, XIAP,
C15orf61, SLC25A30, ORC6, PTGES3, SMARCA5, SGO1, PTPN23, FMNL1, FAM217B, FXR2, YRDC, DENND3, DUS2, SLC25A26, KLF16, SHISA5, TIMM17A, CLPTM1L, RIN3, PPP1R10, DENND1A, F3, NSRP1, BCCIP, CD28,
RBPMS, SLC36A4, M6PR, SMG1, ARHGAP32, KRCC1, CCDC71, EID1, GLUL, SLC35B2, BCL2L2, TUSC3, CAP1, ZCCHC10, RASSF10, LOC100131496, CD69, ORC5, ZNF426, CREB3L4, LARP1B, INPP1, ANKLE1, MRPL57, RC3H2,
SCARA3, OXNAD1, NGRN, PACSIN2, GTF2H1, PARD3B, DHODH, ZCCHC9, RNMT, LRRC75B, UTP3, NFE2L1, EMC4, BAZ2A, FHIP1B, CDK3, PIP4K2C, MAP2K5, JOSD1, CLNS1A, RBBP4, RPL15, NDUFA6, SUGP1, MICAL2,
CIAO2A, NOTCH2, NMRAL1, BTBD8, YWHAQ, CBLL1, FLOT2, DPP8, EXO1, SLC25A37, DHRS11, FLT3LG, ALG12, RBM25, RNFT1, NFATC3, MED11, GNPAT, GSTM4, COXFA4, VPS9D1, KAT7, BUD31, ZNF316, TRIM56,
OST4, THUMPD1, UBA2, C2orf76, CCDC62, SLC15A4, DENND6A, CCNT1, MMAA, SLTM, FIZ1, FAF1, AP3S2, MAVS, NSUN4, CD164, C19orf25, CD46, RBM17, RECQL, KLF17, CBR3, DEPDC7, NFX1, CTDP1,
HSPA4L, CISH, CABYR, C11orf91, TUT4, RBM26, YKT6, DLEU2, ENDOV, RUNX1-IT1, DUSP5, ZNF648, CDKN1A, HOXA3, ATP5MK, GPSM2, ARSB, TRPM7, DYNLRB2, SLC30A7, PYROXD1, GSTO1, MAF1, SDHAF3, TPP2,
TRIM14, RBM23, NAA16, WDFY4, TPGS1, TUBB4B, RFXAP, SOX1, FAM91A1, SHLD2, MIR142, DPY19L4, CCND3, CYB5D2, SULF2, CHKA, SULT1C3, TMC1, CNOT6, EML4, YTHDC2, LMO3, KBTBD7, DDX60, BTD,
VPS18, SLC12A7, PPP2R5E, RWDD1, CCDC88B, TXLNB, TSG101, RPL28, PGM2L1, RIPOR3, ALOX5AP, ZFAND2B, CTNS, MIR2276, ACBD3, TIMM9, SUN5, CLCNKB, NPM3, TBC1D15, MIR374B, ZNF608, PTP4A1, KPTN, TUBGCP2,
CCDC66, KLF9, POM121L12, LXN, CRKL, ARHGAP17, ZBTB34, DHX40, SPATA7, SHC1, CENPN, ZBTB43, NPRL2, EEF1E1, TRIM69, ADIPOR2, MAU2, GOT1, SUPT5H, NPHP4, KCNJ6, EPC2, PDCD2, NEBL, PLEKHA3,
SLC6A2, HPSE, MRPL43, PTPN3, NUP50, DUSP14, VCF1, CTNNA1, MRPL58, DDX55, ORC3, PIMREG, KIF14, EEF1D, FSAF1, TMX1, NOP2, NUP205, LPCAT1, ANXA2R, ACAT1, MTCH2, SH3GLB1, RNF7, DDX52,
ERLIN1, DENND1C, GPN3, IER3IP1, CCDC90B, DPH6, ZNF839, GTF3C3, TCF25, TBCE, POT1, TACO1, ADGRG2, ATG5, PCNP, KIAA0513, HTATSF1, EIF2S3, NIBAN2, DELE1, PSMG2, NFU1, MIF4GD, TMEM109, ATP6AP2,
TNPO3, NOSIP, PNRC2, RITA1, AFG3L1P, MIR561, BRPF3, TRIM35, CHMP5, CMTM8, PAICS, RCBTB1, BCLAF1, ZBTB5, COPS5, PATL1, GMNN, RTEL1, ADGRF1, PELP1, PRDX1, CIP2A, SPIRE1, POLR2I, GEMIN7,
GDF15, ERG28, KLF6, LDHAL6B, GSTCD, KLF4, NFS1, U2SURP, PRKN, RPLP2, DNAAF4, USP33, CTNNBIP1, FAM120B, MICU2, KLHL18, NAB1, NEURL1, VPS26B, CCDC171, MICALL1, ZNF76, UTP18, FGD6, BSCL2,
LONP1, SLC25A12, PPM1A, HNRNPL, ZFYVE19, GTPBP3, TMEM94, TNFRSF11A, PAPPA, TMEM45B, TMED8, PALB2, OCIAD1, SRSF6, MAP2, EMG1, ELOC, ETFA, ACAT2, VIPAS39, NUP37, AGAP3, MGAT2, MED14, APLF,
STRAP, VOPP1, FKRP, KLHL36, RPL14, SCCPDH, C7orf25, CCAR2, ZC3HC1, PACS1, ATP9B, TEC, EXOC2, SDHAF4, LEP, CFAP100, TCF3, PSPH, TCAF1, KIAA0319L, PLK2, RAB29, ZDHHC20, R3HDM4, UBE3B,
RFTN2, FAM204A, PIGM, METTL6, ZNF276, ATP5PO, MAP4K1, DMAC1, COG3, SCRN1, MMP17, GGA3, CNOT11, LHFPL2, MLF2, ZNF676, CD37, MLST8, TMEM140, POLDIP2, AATF, CPNE2, LSM10, BTC, ZNF761,
POLE3, RALGDS, PRPF4, GRK4, CDC42EP4, CCDC15, TSSK6, TM9SF2, SLC49A4, CDADC1, CEP350, LGR5, PSMG4, DYNC1H1, HEMK2, SNRNP200, FBXL12, UBE2B, HIGD1A, HSPB1, FAM133B, HINT2, TEFM, RAN, ABCC4,
FAM114A2, GFM2, LOC81691, DCP2, ADSL, CUL3, NOL10, TUBGCP3, EPG5, PCGF1, ZNF253, OAT, LYSET, ATG2B, ERI2, MCPH1, COPB2, PROM1, CDON, FARSB, GLIS3-AS1, RANBP2, TBC1D7, TTC8, PAIP2,
UBL7, PRR14L, EZH2, UBXN2A, CLCN3, C19orf53, RNF115, PLEKHG3, SMIM14, CRTC2, GLTP, CPQ, C19orf38, HSPA4, TMCC2, LATS1, TCHP, ATRN, RBM5, PLEK2, NSL1, ALAS1, NOBOX, FAM234A, NUDT5,
MBD2, RNF123, ALKBH5, CNBD2, QNG1, MIR483, SNRNP25, SPG11, NMNAT1, LYPLA2, ZDHHC6, COPS7B, COL2A1, PAXBP1, F2RL1, DNAAF10, MFAP3, NTAQ1, BICC1, CANX, C17orf75, GML, IGFBP4, GGNBP2, TMEM101,
INCENP, NR1D2, RSU1, NSUN2, CYP24A1, CSTF2T, ZDHHC1, PTTG1IP, KLHL27, CCNDBP1, ZDHHC3, ECI1, ETS2, AP4E1, TM2D3, SLC25A20, WDR12, FAM9C, CAPN2, TMEM116, CREBL2, ZFAND3, GLG1, NRDE2, N4BP2,
SLC26A2, CKAP5, BROX, TRIB3, SPCS2, AKAP11, SRP68, EXTL2, SRP19, PAN2, ABCF2, SUMO1, CCP110, CMTM6, TMEM64, TMEM87A, GOPC, SESTD1, KLHL11, NDUFAF5, ZBTB10, KLHL21, MCOLN1, CSF3R, CACNA1D,
ZMIZ2, MED25, TRIB1, PPA2, NFAT5, TYW5, PLA2G1B, SKAP2, PTK2, MAT2A, HNF4A, ZBTB40, MIR595, MYSM1, TCEA1, ZNF266, COX10, SPG7, CTNNA3, PSMC5, SNORA70D, MAP3K8, ACSM6, CAB39, BDP1,
YTHDC1, ARL2BP, OSBPL7, TRADD, RPS23, KHDC4, ZDHHC21, CLDN4, YIPF6, SMIM13, ZNF451, PPP2R2A, EIF4A2, MAP1LC3A, SLC6A6, SCARB1, NUMB, ITGB5, KDM1A, DDX28, AMPD3, HERC1, OGFOD3, TTC14, AP1AR,
DNTTIP1, MLEC, SCYL3, LRTOMT, UBA6, BANP, MEA1, PNMA8A, CSRP1, ZNF208, IRF1, MAPKBP1, AFF1, MTMR10, ZNF79, APOL2, DUS4L, SAP18, NKAPL, FURIN, INTU, THEM4, PHKA2, IQCK, AGO3,
CDC16, BDKRB2, RFC1, RIOK3, CDC73, TBCB, POLR3GL, NT5C3A, ADH5, EHD1, MIR554, NAA20, SCAF8, TBC1D10A, ME1, PNPLA7, PREB, MYB, NREP, DNAJC19, ANKRD10, MBD1, MTA3, TXNDC15, DDX1,
ADD1, RELA, MYLIP, CDKL2, JRK, VKORC1, RING1, FAM241B, MTERF3, PEX3, TIMMDC1, MOB2, TRIM41, DEDD2, ANAPC13, PARP15, SSNA1, GABPA, VPS13B, ANKRD11, SLC9D1, ABCD3, COX7A2L, PACRGL, SLC35A3,
TMEM52B, GLCCI1, SERPINA11, ZNF331, MTX3, MAGOHB, CBS, DSTN, ZNF606, MED20, PLCB1, NRARP, WDFY3, MED27, MRPS18A, SUMO1P1, SNRPG, ARHGAP27P1, HCST, MRPL52, MRPL15, ZFR, TMEM192, IFT52, RPS9,
GLYATL3, RAB31, ADNP, DOP1A, CTSO, RAP2B, RHBDD1, CYP27C1, NMT2, SEC16A, MESP1, RRAGD, CAPN10, GPR153, PHF20, MTBP, SNRNP35, COA7, UMPS, DUSP8, CEP85, NAA15, GGCT, DBR1, WDR41,
FAU, MRPL16, PDP2, SGPL1, RASAL1, ACOT4, HGD, PQBP1, DEGS1, BLOC1S2, DNASE1L3, BCL2L13, S100A10, LRMDA, PRICKLE2, YPEL2, RAD1, PFDN1, PSME2, ASB3, LAMC1, PLAA, MIR2116, GNB1, ZNF707,
TRIP12, SLCO3A1, FAM124B, ACP1, PITHD1, METTL22, CAMLG, GRHL3, POLR2J, LOC441204, TRMT44, MRTFB, RNF39, POLR1C, MIR1178, KLK3, TIMM17B, MMD, WSB1, SLAMF6, KDM4C, LSM5, DDX20, TAP1, COQ8A,
PPID, PEX7, ARPC2, CSTF1, TRAPPC10, HINFP, HSP90AA1, TFAM, TXNDC17, CEP55, NOL7, DCP1A, ST13, MOB4, KDM3A, PIP4P1, KLHL23, XPO6, DOK1, CARD19, MTMR9, EVL, MAN2B2, MX1, NKAIN1,
VPS29, RPL18A, RPS27, FDXR, ERN1, CTDSP2, TNFSF8, ZNF780B, RPL39, ANKRD27, ZNF830, SMIM7, HDHD2, MLH3, CDC37L1, GSPT1, GPBP1, SUPT16H, PTPRM, COX5B, REXO4, SLC2A8, MYO3B, SLC17A5, ATR,
CC2D1A, NME2, EPB41L2, TAF12, RHEB, POC1A, TMEM208, CEP78, RUFY1, IDH1, SMYD3, IL17RB, USP24, MAD2L1, ARMH3, CWF19L1, TEX44, AGGF1, CHTF8, FUS, INTS7, TP53INP2, YWHAB, PAK1IP1, SPECC1L,
P3H1, ACTR1B, CPEB4, ARIH1, CHERP, SMPD1, GOLIM4, NPM1, CRYBG3, SLC35F6, MOSPD3, VMA12, DDX27, ESF1, ALG14, EEF2KMT, ZCCHC2, TRAK1, WDR36, PSMD2, RAPGEFL1, MAGI1, USP31, AGK, ANKRD12,
NTN1, RPL34, CXCR4, HEXIM2, TXNL4B, TRIM23, LETMD1, NUDT16, DCTN5, RASGEF1A, TERF2IP, TAOK1, KLHDC4, FRG1, YEATS4, LPGAT1, MIR1275, FHDC1, OPRD1, SLC6A1, USP10, ARPC4, H3C6, TXNL1, CUL2,
AUH, ZNF669, FMN1, KANSL3, RIOX2, SMAD4, GPR19, NDOR1, ERMP1, PRMT2, KCTD17, PIK3C2A, ACBD6, ZNF446, FLNB, CANT1, PPM1K, TSC22D1, RAB33B, TMEM167A, AGTRAP, ARFRP1, LRRC8B, ZNF438, CNKSR3,
HPS1, WDR74, SPTLC3, OSBPL8, MYO6, HNRNPUL1, SLC22A15, MRPL11, MED8, RETNLB, DRG2, RNASEH1, MON1A, HEMK1, PCIF1, MIS12, NNT, SH3BP5L, BARX2, GPR108, KIF3C, BET1, SLC39A7, XRCC5, CAPN13,
PRKACG, SPRED2, MIR30D, SMCHD1, MDH2, TMCO1, RBM4B, PSMD3, FKBP8, SLAIN2, RALBP1, CENPT, HMHB1, DARS2, CD2AP, PURG, ANXA11, SLC25A13, POLR1F, ZNF414, MPST, IFT22, FDX2, MPZ, SDHC,
BCL2L1, RAB24, TIMCC, PTPN7, C8orf76, ALDH3A2, CSTPP1, SH2B1, ANAPC4, LCA5L, STX2, PFKL, UTP20, FASTKD4, USP4, PCCB, C18orf32, POLR1H, TMEM14EP, LIPG, REV1, CHMP2B, COMMD3, SPDYA, SPATA13,
KLHDC3, ZGRF1, PRXL2A, ARHGEF18, AFG2A, TIAM1, LINC01558, ZKSCAN8, TMEM147, IQCB1, ING3, CCNF, PPHLN1, RBM47, NADK, ITFG1, PDGFRL, PIK3AP1, INTS15, SQOR, MIEF1, RANBP3, CETN3, TWF1, TMEM9B,
GTPBP4, PLRG1, SFTPD, EDAR, ADI1, TAF1B, KDM5A, POLQ, VPS37A, ZFAND5, CMPK2, LSM4, SCNN1A, FBXL8, HSP90B3P, DHX9, KIF1C, RPS6KA5, RPP25L, SEC61G, MED17, SAMD13, ZBTB24, ECD, RARS2,
YJU2B, BRAT1, WDR25, RINT1, NTMT1, BYSL, GET4, PLEKHM3, RAB5IF, NABP1, MCHR1, TSLIG3C, PDIA3, NCSTN, VTI1A, CEP83, SAR1B, COPB1, SP100, ZFHX3, KLHDC7A, JMY, EIF4E2, STARD4, VPS35,
ACADSB, UBFD1, SREBF1, MINDY1, ZSCAN21, G2E3, MACROH2A1, SREK1IP1, UBR4, SPTAN1, REXO2, RFC3, CIDEA, LOC100270746, TSSC4, FRAT2, STX18, UQCRFS1, CDCA8, OTUB1, LGALSL, DXO, MOCOS, GOLT1B, CERKL,
PGM2, CUL1, DUSP1, ZC2HC1A, RPS21, CSGALNACT1, RXYLT1, LLPH, NDUFC1, RIN2, DRG1, PHACTR2, STPG2, SRPRB, NUBP1, RAD17, GNA13, SLC19A4P, PSMB7, TRAM2, MED18, CTU1, TPR, SBF1, UQCRC2,
CASTOR3P, PHRF1, CLASP1, RBL2, CSF2RBP1, HNRNPA1, PARPBP, TPT1, YWHAG, SLBP, LARP6, BHLHE40, NUP153, KIF3B, PTPN14, USP5, DFFB, PIGH, MAP3K7, UROS, LUC7L2, SASH1, TP53RK, METTL16, EXOSC10,
PGGT1B, ACSS1, ZNF592, NDUFB7, FAM222B, IPO9, ZRANB2, CMIP, INPP5F, HIVEP3, CPEB2, GORAB, DENND1B, LACC1, MYOZ2, USP21, KMT5C, DCTN4, AIMP1, NRBP1, ACER2, KIF18A, ITGA8, IFNGR1, PHOSPHO1,
DDX50, ZNF878, ERAP1, RPL29, GBA2, IDI1, ZNF33B, SENP1, ITFG2, PRDM2, PSTPIP1, MEF2C, POGLUT1, ILF2, ATP10A, CLK4, KAT5, PPT1, EIF4G2, MCM3, ESYT1, BOP1, DOCK2, CD47, NBR1,
POLD2, ENTPD4, CDK19, ITPRIP, ZPBP2, ICMT, SLC61A1, TTC13, FAM13C, MCMBP, FYRD1, XPO1, ENY2, MTHFR, MED9, ZNF655, TMEM214, KREMEN1, GADD45GIP1, NCLN, DOLK, AVEN, HOXC6, FAM227A, RGPD3,
SMPD3, S1PR4, NDUFS5, PIGC, MIGA1, DDX21, TATDN3, TRMT6, DYRK2, AGBL5, KIF13B, PRPF6, ARFGAP3, KBTBD3, TSPO, PTPN13, CCN1, PIM1, SMAP1, BRAP, EEF2, TMEM41B, SETDB2, PTCD3, RPAP1,
STAT2, FLCN, STK11IP, TMEM258, SNX7, KDM7A, MAPK8, CCDC92, TXN, PGP, PROSER2, GK5, WDR6, E2F4, NCR2, PMAIP1, EIF3D, DEPDC1B, NUDT3, HDAC4, ENPP2, ASCC1, UQCC2, PTCD1, FZD4,
ZNF628, TBC1D9B, BRD4, SLC9A8, CAPN7, NPL, GRB7, LINC01565, HOOK1, RNF214, CRYBG1, JAGN1, ZNF311, MAFF, FNBP1L, WDR33, UBXN6, ZDHHC7, BASP1, MIER1, ANKRD52, BLMH, CLPP, LTO1, NEURL2,
MARK1, SMOX, BOD1, REEP3, PSMB8, FBXL9P, LRP11, LARS1, TATDN2, POLB, COPG1, HOOK3, DTWD2, GIT2, UBE2S, RRN3, PLD1, TMEM42, KLHDC1, TMED4, FOXO1, CCDC43, PERP, SDHA, SNAPC2,
IER3, ACTR2, NR0B2, VTI1B, UBE3A, DNAJC2, CHTOP, PLEKHM1, BACH1, NOP14-AS1, PIGT, PRADC1, CBLB, KIFC1, EREG, DLST, SNX25, ZER1, EIF1AY, RMI1, MBD5, COX15, IL4I1, MANBAL, AKAP10,
RAB6A, RALGAPB, SS18L1, RPL22L1, PTPRE, ARF1, DHCR24, TRIM2, RBMS2, THG1L, H2AZ2, CSE1L, ATP6V1F, EDC4, TEX14, C1orf21, BACH2, EPHA4, MDN1, PHYKPL, NCAPD3, DNAAF9, TRMT10C, TXNRD2, AMIGO2,
METTL25, PARP10, MPZL3, RASA1, HPF1, AP2A2, KNL1, PTPRVP, NT5DC1, SETD7, SLC2A12, DZIP1L, PROS1, TUBGCP5, RER1, UBE2K, PEX2, PPP4R2, KRIT1, NAXD, FKBP4, GPR160, ALDH2, NRIP1, NXN,
NOC3L, THAP4, TOP2B, SNORD49B, EVI2B, RBM22, BAZ1B, EAF1, MYO18B, EXOSC3, UBE2Q2, ZBTB49, FBXO45, EBI3, WEE1, TIMM10B, ZC3H6, HDAC2, SMC3, TMEM39B, FOXJ2, ZNF358, VSIG10, TRAF6, DZIP3,
PRRC2A, ITGB1, AFAP1, NDUFB2, ZSWIM7, LRRC58, HPRT1, TRDMT1, OGA, STAG3, PTBP3, SYNJ1, RACK1, MAN1A1, PIK3R4, RPRD1B, EMC9, PSMD7, TOMM7, IRAK1BP1, LYPLA1, NR6A1, TENT4B, MRPL53, SDHD,
EEFSEC, PLA2G2F, ADO, ATP5MG, DCTN6, GTF2E1, CEP70, FBXW2, CEBPG, ANKLE2, FANCC, NDUFB5, SIKE1, RBM8A, HPS3, SLX4IP, NCF2, COA5, NDUFV2, ANKRD28, CDK5RAP2, CCNL2, GTF3C1, MICU3, SCO2,
MRPS33, KLHL26, RIC8B, PKMYT1, RAD52, RHOT1, GMCL1, TMEM37, EEF1A1, WDHD1, HIF1AN, CALM3, TSC1, EIF3A, ABCD4, MIX23, ACTN4, ZNF341, RASD1, HIP1, AKAP9, VTA1, PET117, RAB4A, WWP1,
DDR1, ANKS1A, SGCB, ADAM17, MAP3K4, ACTR3, MEDAG, EXOSC7, MAEA, DPP7, FOCAD, CAMKMT, RPF1, UBE2D3, ZNF383, ELF3, FBXO38, SLFN12, ATP13A1, PNMA2, PRELID1, ARL2, TMEM219, CALR3, NUP85,
MMAB, EHF, ACOX1, EXOC5, OXR1, GATM, TRMT61A, EXOC6, GABPB1-IT1, KIF24, TMEM170B, SUPT6H, RAC1, POMP, ECHDC1, EIF1AD, BCAR3, CHD1, LMTK2, PLEKHF2, EBAG9, GLUD1, CARM1, GNPDA2, ABR,
POC1B, TTLL2, PI4K2A, NANP, WAC, CLN5, OPA1, NMBR, NOPCHAP1, SRSF11, TTC19, CYBC1, ACAD8, CCNL1, AARSD1, DHCR7, RNF114, LRIG2, DNAJB1, ERRFI1, WAPL, RBSN, TMEM203, DPH7, TBXT,
PPP2R2D, ZFYVE16, THRA, PIGX, TBC1D2, ATP8A1, NSA2, LOC90784, LFNG, C18ORF21, CFAP20, ABHD4, PRPSAP2, ZNF22, TRMU, ZNF507, NAA30, ILF3, WDR62, ZNF790, RTF1, EFHD2, BCL10, MLKL, ITGA6,
ILKAP, PPP1R12A, RAB13, ALKBH3, CLMN, FANCL, VAMP4, GCFC2, BRF1, GALNT10, VPS52, SNRPE, PDP1, DYNC1LI1, IL27, PPP1R3D, GOSR2, LCORL, DNAJC25, DPH3, LRRC8C, SECISBP2, SMYD5, TSLIG2, COA6,
TJP2, ASB7, B3GALT6, MTF1, SPIDR, RAPGEF6, USP46, SORL1, CEP95, SNHG9, SPRING1, SSX2IP, TARP, RHPN2, TSPAN5, ITPKC, APMAP, NSMCE1, DNAJC30, SPTY2D1, YIPF4, CAB39L, KNOP1, ASAH2, TAPT1,
SIPA1L1, PPP6C, TMEM184C, MAB21L3, PAPOLA, ERI1, CCDC127, AGFG2, SCGB2B2, PIGO, FASTK, TXNIP, TSFM, CCT4, OSGEPL1, TGFBR3, HLA-A, KIF5B, SLC38A11, ATP6V1H, NSUN5, BANF1, NDC80, BICD2, SLC1A5,
ATP6V0D2, DCAF17, DYNLT4, POP7, DAND5, PIM3, HDAC5, AP3B1, ARPC1A, AGFG1, SPTLC1, FASTKD2, DNAJC28, PHF8, SMPDL3A, RABL6, SMC2, DOCK8, ZSWIM8, NIBAN1, VDAC1, BBS2, ING5, PM20D2, TYW3,
CLTB, CEP68, PAN3, SLFN5, PSMG3, IL33, TPK1, LYRM2, RNF19B, NAA60, UBE2G2, MRPL1, CALM2, HSF1, PTEN, YEATS2, RAB18, SLC29A3, TSPAN15, C5orf24, MGLL, ARL5A, STOML2, GALNT11, ZNF397,
WDR45, UBQLN1, LARP7, PDCD11, RNPC3, ZC3HAV1L, HSPD1, PRPF3, PTPRJ, BCDIN3D, SNORD12, VCPIP1, IRS1, FEM1B, AP1G1, MTHFSD, GPN1, IDH2, UBLCP1, TNRC6C, AP1S1, C1orf50, PPP1R15B, PCMTD2, GEN1,
SMAD2, FMN2, BTAF1, HBS1L, METTL3, COPRS, MAPK7, CCNI, HDDC2, SLC16A6, HAUS5, ZNF35, ZSCAN26, CWC25, SLC35F2, FLJ42393, NDUFS1, F8A1, DLG5, PTPRK, NEURL3, DNAJC8, CUX1, PDSS2, PADI3,
ANKRD1, NCOA7, PPCDC, LRRC1, SNAR-E, STAM, CACTIN, PSMB4, NAGLU, NAXE, RRAGA, RNF170, TNKS2, THEMIS2, ADGRG6, RICTOR, TCF4, XRCC4, STN1, CDS1, TENT2, LINC00189, ROCK1, SFSWAP, WDR90,
VPS33A, CCN2, FUBP1, NCOA3, RABEP2, ZNF516, CATSPER2, RHOA, SLC7A11, STARD10, B4GALT1, ARFIP2, MARS1, THBS1, MRM3, KLF3, HIC2, FUT4, LYRM1, SLC2A2, ARRDC4, RBM39, SCNN1B, AKIP1, MRPL39,
CTNNB1, ADAM19, CYB5R1, FUZ, CMTR1, GLOD4, CNR2, TPRKB, ARMC7, NT5M, EPB41L1, WDR82, ANLN, ABI2

Link: http://www.ncbi.nlm.nih.gov/gene/2309
